GO term: basophil differentiation
Species: Mus musculus
Database: Gene Ontology annotations
Description: The process in which a relatively unspecialized myeloid precursor cell acquires specialized features of a basophil cell.
Identifier: GO:0030221
Synonyms: basophil cell differentiation
Parent terms: is a granulocyte differentiation
Aspect: biological process
Evidence codes: IEA electronic annotation

Genes annotated directly (2):
- Gata1 (GATA binding protein 1): involved in, IEA
- Tal1 (T cell acute lymphocytic leukemia 1): involved in, IEA
